Organism: Homo sapiens
Source: DSigDB
Evidence: PubChem bioassay activity

Targets (8):
- ABCC1 (ATP binding cassette subfamily C member 1 (ABCC1 blood group))
- AR (androgen receptor): Potency 0.0022 uM; Potency 0.0054 uM; Potency 0.0067 uM
- CFTR (CF transmembrane conductance regulator)
- CHRM4 (cholinergic receptor muscarinic 4)
- ESR1 (estrogen receptor 1): Potency 2.371 uM; Potency 11.9856 uM; Ratio Potency (uM) 22.9916 uM
- HSPB1 (heat shock protein family B (small) member 1)
- NFE2L2 (NFE2 like bZIP transcription factor 2): Potency 0.0041 uM
- NR3C1 (nuclear receptor subfamily 3 group C member 1): Potency 0.0014 uM; Ratio Potency (uM) 0.00186744 uM; Ratio Potency (uM) 0.00231713 uM; Ratio Potency (uM) 0.00459192 uM

Compound: TRIAMCINOLONE ACETONIDE
